prephenate dehydratase activity
Escherichia coli K-12, Gene Ontology annotations

Catalysis of the reaction: prephenate = phenylpyruvate + H2O + CO2.

Identifier: GO:0004664
Parent terms: is a hydro-lyase activity
Aspect: molecular function
Evidence codes: EXP inferred from experiment; IBA biological aspect of ancestor; IDA direct assay; IEA electronic annotation; IMP mutant phenotype

Genes annotated directly (1):
- pheA (fused chorismate mutase/prephenate dehydratase): enables, EXP PMID:4261395; IMP PMID:7030214; IDA PMID:9497350; IEA; 1 more
